Gene set: Schizophrenia, Paranoid
Species: Homo sapiens
Database: Harmonizome dataset HuGE Navigator Gene-Phenotype Associations
Set type: phenotype
Association: gene-phenotype associations by automated GWAS curation
Measurement: genetic association by text-mining

Genes (54):
ABAT ABCB1 ALDH3A1 ALDH3B1 ALDH5A1 ANKK1 APOE BDNF CCKAR CHRNA7 CNR1 COMT CYP1A2 CYP2D6 CYP3A5 DDC DRD2 DRD4 DRD5 DRP2 ELOVL2 FADS1 FADS2 FBXO45 FOXP2
GAD2 GADD45A GLS GLUL GRIK3 GRIN1 GSK3B HLA-A HSPA1A HSPA1B HSPA1L HTR1A HTR2A HTR2C IFNG IL10 IL2 IL4 IL6 MAOA NTRK2 SIGMAR1 SLC6A3 SLC6A4 SRR
TNF TNFRSF1B TPH1 TPH2
